microRNA set: WP408 Oxidative Stress
Species: Homo sapiens
Database: miEAA, miRWalk Pathways mature

microRNAs (75):
- hsa-let-7a-5p
- hsa-let-7b-5p
- hsa-let-7e-5p
- hsa-let-7f-5p
- hsa-miR-1-3p
- hsa-miR-101-3p
- hsa-miR-106b-3p
- hsa-miR-106b-5p
- hsa-miR-122-5p
- hsa-miR-1226-3p
- hsa-miR-124-3p
- hsa-miR-125a-5p
- hsa-miR-125b-5p
- hsa-miR-128-3p
- hsa-miR-133a-3p
- hsa-miR-139-5p
- hsa-miR-141-3p
- hsa-miR-142-5p
- hsa-miR-144-3p
- hsa-miR-146a-5p
- hsa-miR-146b-5p
- hsa-miR-148b-3p
- hsa-miR-149-5p
- hsa-miR-153-3p
- hsa-miR-155-5p
- hsa-miR-15a-5p
- hsa-miR-15b-5p
- hsa-miR-16-5p
- hsa-miR-17-3p
- hsa-miR-181a-5p
- hsa-miR-181b-5p
- hsa-miR-183-5p
- hsa-miR-186-5p
- hsa-miR-192-5p
- hsa-miR-196a-5p
- hsa-miR-197-3p
- hsa-miR-199a-3p
- hsa-miR-199a-5p
- hsa-miR-200a-3p
- hsa-miR-21-5p
- hsa-miR-210-3p
- hsa-miR-215-5p
- hsa-miR-218-5p
- hsa-miR-22-3p
- hsa-miR-221-3p
- hsa-miR-222-3p
- hsa-miR-223-3p
- hsa-miR-24-3p
- hsa-miR-26b-5p
- hsa-miR-27a-3p
- hsa-miR-296-3p
- hsa-miR-29b-3p
- hsa-miR-30a-5p
- hsa-miR-30b-5p
- hsa-miR-320a-3p
- hsa-miR-324-5p
- hsa-miR-335-5p
- hsa-miR-342-3p
- hsa-miR-34a-5p
- hsa-miR-377-3p
- hsa-miR-378a-3p
- hsa-miR-425-5p
- hsa-miR-504-5p
- hsa-miR-625-5p
- hsa-miR-652-3p
- hsa-miR-663a
- hsa-miR-671-5p
- hsa-miR-744-5p
- hsa-miR-769-3p
- hsa-miR-877-5p
- hsa-miR-9-5p
- hsa-miR-92a-3p
- hsa-miR-92b-3p
- hsa-miR-96-5p
- hsa-miR-99b-5p
